Organism: Drosophila melanogaster
Source: Alliance of Genome Resources disease annotations
Evidence codes: IEA electronic annotation

Associated genes (2):
- Gel (Gelsolin): marker via orthology, IEA based on GSN (Hsa)
- qua (quail): marker via orthology, IEA based on GSN (Hsa)

Disease: gas gangrene
A commensal bacterial infectious disease that results in infection, located in muscle tissue, has material basis in Clostridium perfringens, which produce gas that becomes trapped in the infected tissue. Gas gangrene usually develops after injuries or surgery. The infection has symptom large blisters, has symptom pain in the infected area, has symptom myonecrosis, has symptom gas production, and has symptom sepsis.
Identifier: DOID:9159
Synonyms: gas bacillus infection; gas gangrenes; myonecrosis
Parent terms: is a commensal bacterial infectious disease; is a muscle tissue disease; is a Clostridium Infections
